Ulnar radial head dislocation
Homo sapiens, Human Phenotype Ontology gene annotations

A dislocation of the head of the radius from its socket in the elbow joint in an ulnar direction.

Identifier: HP:0005856
Synonyms: Ulnar dislocation of radial heads
Parent terms: is a Dislocated radial head

Genes with this phenotype in their diseases (1):
- SHOX (SHOX homeobox): SHOX-related short stature (ORPHA:314795, very frequent)
